microRNA set: cargo receptor activity (GO:0038024)
Species: Homo sapiens
Database: miEAA, GO Annotations indirect mature

microRNAs (280):
hsa-miR-9-5p, hsa-miR-4514, hsa-miR-548a-5p, hsa-miR-6757-5p, hsa-miR-144-3p, hsa-miR-196a-5p, hsa-miR-6818-3p, hsa-miR-548y, hsa-miR-3179, hsa-miR-3918, hsa-miR-6806-3p, hsa-miR-548bb-5p, hsa-miR-5189-3p, hsa-miR-4646-3p, hsa-miR-3658, hsa-miR-5571-3p, hsa-miR-4659a-5p, hsa-miR-548c-5p, hsa-miR-676-3p, hsa-miR-32-3p, hsa-miR-4659b-5p, hsa-miR-548w, hsa-miR-6761-5p, hsa-miR-412-3p, hsa-miR-4324,
hsa-miR-106b-5p, hsa-miR-372-5p, hsa-miR-548ar-5p, hsa-miR-3141, hsa-miR-15b-5p, hsa-miR-3157-3p, hsa-miR-99a-3p, hsa-miR-3973, hsa-miR-5197-5p, hsa-miR-192-5p, hsa-let-7b-5p, hsa-miR-559, hsa-miR-575, hsa-miR-1279, hsa-miR-382-3p, hsa-miR-3200-3p, hsa-miR-664a-3p, hsa-miR-6870-3p, hsa-miR-4424, hsa-miR-665, hsa-miR-373-5p, hsa-miR-140-5p, hsa-miR-98-5p, hsa-miR-7107-5p, hsa-miR-7108-3p,
hsa-miR-371a-5p, hsa-miR-6837-5p, hsa-miR-937-5p, hsa-miR-202-3p, hsa-miR-374a-5p, hsa-miR-193a-5p, hsa-miR-5582-3p, hsa-miR-409-5p, hsa-miR-6799-3p, hsa-miR-4736, hsa-miR-130b-5p, hsa-miR-3685, hsa-miR-548au-5p, hsa-miR-3928-5p, hsa-miR-4312, hsa-miR-3152-5p, hsa-miR-3174, hsa-miR-6768-3p, hsa-let-7c-5p, hsa-miR-4692, hsa-miR-520h, hsa-miR-548o-5p, hsa-miR-129-5p, hsa-miR-27a-3p, hsa-miR-4659a-3p,
hsa-miR-590-3p, hsa-miR-6828-3p, hsa-miR-135a-5p, hsa-miR-548b-5p, hsa-miR-670-5p, hsa-miR-4685-5p, hsa-miR-335-5p, hsa-miR-195-5p, hsa-miR-6772-3p, hsa-miR-1234-3p, hsa-miR-6891-3p, hsa-miR-6864-5p, hsa-miR-4789-5p, hsa-miR-190a-3p, hsa-miR-548ad-5p, hsa-miR-6895-5p, hsa-miR-4760-3p, hsa-miR-92a-3p, hsa-miR-3940-5p, hsa-miR-1539, hsa-miR-3119, hsa-miR-4316, hsa-miR-34a-5p, hsa-miR-222-3p, hsa-miR-548ab,
hsa-miR-3159, hsa-miR-19b-3p, hsa-miR-8081, hsa-miR-643, hsa-miR-4676-5p, hsa-miR-1248, hsa-miR-3943, hsa-miR-4677-3p, hsa-miR-340-5p, hsa-miR-4430, hsa-miR-493-3p, hsa-miR-8061, hsa-miR-26b-5p, hsa-miR-30e-5p, hsa-miR-191-3p, hsa-miR-548o-3p, hsa-miR-4272, hsa-miR-4433b-5p, hsa-miR-100-3p, hsa-miR-3189-5p, hsa-miR-7843-3p, hsa-miR-205-5p, hsa-miR-1294, hsa-miR-494-5p, hsa-miR-4795-3p,
hsa-miR-190b-5p, hsa-miR-874-3p, hsa-miR-3124-3p, hsa-miR-99b-3p, hsa-miR-155-3p, hsa-miR-1237-3p, hsa-let-7e-5p, hsa-miR-874-5p, hsa-miR-630, hsa-miR-769-5p, hsa-miR-4700-3p, hsa-miR-548i, hsa-miR-4458, hsa-miR-7-5p, hsa-miR-4733-3p, hsa-miR-4448, hsa-miR-4778-3p, hsa-miR-548s, hsa-miR-3652, hsa-miR-6072, hsa-miR-4528, hsa-miR-3934-3p, hsa-miR-6808-5p, hsa-miR-4673, hsa-miR-582-3p,
hsa-miR-2355-3p, hsa-miR-193b-3p, hsa-miR-30a-5p, hsa-miR-30d-5p, hsa-miR-208a-5p, hsa-miR-3941, hsa-miR-4662a-5p, hsa-miR-604, hsa-miR-4480, hsa-miR-483-3p, hsa-miR-5011-5p, hsa-miR-6885-3p, hsa-miR-323b-5p, hsa-miR-4755-5p, hsa-miR-136-5p, hsa-miR-5590-5p, hsa-miR-561-3p, hsa-miR-7976, hsa-miR-548ap-5p, hsa-miR-124-3p, hsa-miR-1305, hsa-miR-4280, hsa-miR-377-3p, hsa-miR-5006-3p, hsa-miR-4268,
hsa-miR-545-3p, hsa-miR-4760-5p, hsa-miR-7975, hsa-miR-3926, hsa-miR-659-3p, hsa-miR-215-5p, hsa-miR-17-5p, hsa-miR-4755-3p, hsa-miR-603, hsa-miR-4319, hsa-miR-6501-3p, hsa-miR-362-3p, hsa-miR-6893-5p, hsa-miR-4693-3p, hsa-miR-208b-5p, hsa-miR-376a-5p, hsa-miR-767-3p, hsa-miR-1236-3p, hsa-let-7i-5p, hsa-miR-548as-5p, hsa-miR-371b-5p, hsa-miR-4776-3p, hsa-miR-5007-3p, hsa-miR-520g-3p, hsa-miR-3140-3p,
hsa-miR-4679, hsa-miR-410-5p, hsa-miR-607, hsa-miR-4446-5p, hsa-miR-32-5p, hsa-miR-190a-5p, hsa-miR-877-5p, hsa-miR-4315, hsa-miR-3173-5p, hsa-miR-4433a-5p, hsa-miR-4686, hsa-miR-30b-5p, hsa-miR-548ae-5p, hsa-let-7f-5p, hsa-miR-4735-5p, hsa-miR-125a-5p, hsa-miR-127-5p, hsa-miR-548ay-5p, hsa-miR-7515, hsa-miR-4775, hsa-miR-92b-3p, hsa-miR-4724-3p, hsa-miR-125b-5p, hsa-let-7d-5p, hsa-miR-432-5p,
hsa-miR-4774-3p, hsa-miR-627-5p, hsa-miR-647, hsa-miR-134-5p, hsa-miR-4507, hsa-miR-548am-5p, hsa-miR-942-5p, hsa-miR-940, hsa-miR-345-3p, hsa-miR-1178-3p, hsa-miR-548aq-5p, hsa-miR-130b-3p, hsa-miR-4645-5p, hsa-miR-744-5p, hsa-miR-548ak, hsa-miR-3667-3p, hsa-miR-8485, hsa-miR-384, hsa-miR-1323, hsa-miR-329-3p, hsa-miR-205-3p, hsa-miR-365a-3p, hsa-miR-1249-3p, hsa-miR-6868-3p, hsa-miR-548h-5p,
hsa-miR-4732-3p, hsa-miR-4764-5p, hsa-miR-548d-5p, hsa-miR-3118, hsa-miR-132-5p, hsa-miR-2681-5p, hsa-miR-376c-3p, hsa-miR-6796-3p, hsa-miR-93-3p, hsa-miR-30c-5p, hsa-miR-4659b-3p, hsa-miR-93-5p, hsa-miR-3135b, hsa-miR-18a-3p, hsa-miR-1277-5p, hsa-miR-4789-3p, hsa-miR-338-5p, hsa-miR-146a-5p, hsa-miR-3161, hsa-miR-616-5p, hsa-miR-142-5p, hsa-miR-146b-3p, hsa-miR-5680, hsa-miR-548j-5p, hsa-let-7g-5p,
hsa-let-7a-5p, hsa-miR-1-3p, hsa-miR-4500, hsa-miR-5590-3p, hsa-miR-3942-3p
